Organism: Homo sapiens
Source: miEAA, miRTarBase mature

microRNAs (1):
- hsa-miR-335-5p

microRNA set: LZTS2
